Organism: Mus musculus
Source: Rat Genome Database disease ontology annotations
Evidence codes: IAGP association of genotype and phenotype; ISO sequence orthology

Genes annotated directly (2):
- Pmp22 (peripheral myelin protein 22): IAGP from MouseDO; ISO from CTD; ISO from OMIM; 1 more
- Pmp2 (peripheral myelin protein 2): ISO from ClinVar PMID:25741868

Disease: Charcot-Marie-Tooth disease type 1E
A Charcot-Marie-Tooth disease type 1 that has material basis in autosomal dominant mutation in the peripheral myelin protein-22 gene (PMP22).
Identifier: DOID:0110153
Synonyms: Charcot-Marie-Tooth disease and deafness; Charcot-Marie-Tooth disease-deafness; Charcot-Marie-Tooth disease, demyelinating type 1E; Charcot-Marie-Tooth neuropathy and deafness, autosomal dominant; CMT1E; deafness with Charcot-Marie-Tooth disease
Parent terms: is a Charcot-Marie-Tooth disease type 1; is a autosomal dominant disease; is a sensorineural hearing loss
